GO term: peroxidase activity
Species: Pseudomonas aeruginosa PAO1
Database: Gene Ontology annotations
Description: Catalysis of the reaction: a reduced substrate + ROOH = an oxidized substrate + ROH + H2O.
Identifier: GO:0004601
Synonyms: peroxidase reaction
Parent terms: is a antioxidant activity; is a oxidoreductase activity, acting on peroxide as acceptor
Child terms with annotated genes: catalase activity (6); cytochrome-c peroxidase activity (7); glutathione peroxidase activity (1); peroxiredoxin activity (8)
Aspect: molecular function
Evidence codes: IBA biological aspect of ancestor; IEA electronic annotation

Genes annotated directly (2):
- PA2765 (hypothetical protein): enables, IEA; IBA
- PA3450 (antioxidant protein): enables, IBA

Genes annotated directly: enables, IEA (7):
PA2826, PA0838, PA0848, PA3529, ahpC, osmC, PA1287

Further genes annotated to more specific terms (17):
- PA4371 (hypothetical protein)
- katB (catalase)
- ccmC (heme exporter protein CcmC)
- ahpF (alkyl hydroperoxide reductase)
- ccmF (cytochrome c-type biogenesis protein CcmF)
- PA0007 (hypothetical protein)
- PA2077 (hypothetical protein)
- katE (catalase HPII)
- ccpA
- PA2078 (hypothetical protein)
- tpx (2-Cys peroxiredoxin)
- PA0118 (hypothetical protein)
- snr1 (cytochrome C Snr1)
- PA1941 (hypothetical protein)
- bcp (bacterioferritin comigratory protein)
- katA (catalase)
- PA1940 (hypothetical protein)
